Organism: Homo sapiens
Source: Harmonizome dataset DisGeNET Gene-Phenotype Associations
Set type: phenotype
Association: gene-phenotype associations curated from genetic association studies
Measurement: genetic association by data aggregation from genome-wide association and other genetic association studies

Genes (29):
TAB2, CASQ2, CACNA2D1, MYBPC3, ACE, DSP, TNNT2, SCN10A, TRDN, EYA4, KCNQ1, SCN5A, RYR1, TTN, AKAP10, SCN1A, MYH7, TECRL, HRAS, CAV3, MYLK2, JUP, SOST, CALM1, HADHA,
CACNA1C, AGT, MYH6, RYR2

Set: Sudden Death
Rapid and unexpected death. (Human Phenotype Ontology, HP_0001699)
Link: https://www.disgenet.org/browser/0/1/0/C0011071
